ZBTB39 (zinc finger and BTB domain containing 39)
Homo sapiens, ChIP-Atlas target genes

Method: ChIP-seq peaks within 1 kb of the transcription start site, averaged over public experiments; at most 1,000 genes are listed

Genes ranked by mean peak score (1000):
NPAS4, IQSEC3, XKR7, INSM2, MTRNR2L2, KLHL12, HTR5A, CCDC170, CPLX2, RAB37, CELSR3, MTRNR2L8, L1CAM, BARHL1, GLRA1, NRL, DCAF11, WTAP, SOD2, ZBTB38, CHGB, RANBP3, MAPK8IP2, EPHA10, STX16,
ABCC6, PGAP3, ERBB2, CCDC92B, PANK1, HPCA, ENOSF1, RNF43, TCTA, RHOA, H4C12, MRPS24, LHFPL5, SRRM3, CASC3, SNAP25, MED23, MIEN1, DHRS4L2, DTD2, NTSR2, PCGF5, NAA20, HECTD1, TIGD1,
EIF4E2, PET117, KAT14, HDAC4, SCFD1, RTF2, POLR3E, NSFL1C, STX18, DCP1A, CDIP1, F2, GTF3C3, RABGGTA, NUF2, MFF, PTCHD4, PMS2, AIMP2, LRRC59, SLC7A6OS, PRMT7, NOC3L, UNC80, POLR2J3,
HEMK2, GCFC2, WASHC1, TPM3, KLF11, AATF, GPN3, FAM216A, TDRD7, SCRT1, MTF2, WASHC2C, MRPL45, NME1-NME2, NME1, EIF4A3, INTS12, GSTCD, PLEKHM3, KANSL3, NOL7, RANBP2, KCNK12, DPY19L4, MRPL40,
HIRA, FITM2, HES3, SLC44A1, IKZF3, MAPRE2, BCL2L11, LEMD3, HSD17B11, CCNL1, EBAG9, CCDC88A, HDAC2, GTF2H2C_2, GTF2H2C, STK25, ZNF337, LDHA, KATNA1, THOC3, METTL9, TRMT61B, TM9SF1, FAM177A1, SYBU,
NBPF1, IL7, H4C11, SRP54, USPL1, PMVK, HMGB1, PSMF1, NCOA5, CYP4A11, TTLL4, RBM45, KIF16B, DNAJC6, ATP7B, ALG11, PUM2, E2F6, HEATR5A, RNF130, NHLRC1, MIA2, MRPL44, LRRC37A3, C14orf119,
ANKRD36, ACIN1, ABCA3, SELENOP, SAYSD1, RBM28, NEURL2, MRPL21, IGHMBP2, CTSA, SHF, BCL7C, TMEM106B, POLR1B, PGRMC2, HBQ1, SLC25A13, USP4, RAB5IF, OGDHL, NABP1, STMN3, COPS7B, TRIP4, EFCAB13,
ANKRD36C, AHI1, TBC1D19, GDAP1L1, EEF2K, TINF2, RWDD1, RMND5A, CMTR2, PTP4A2, SNRPD1, PKP4, NUBP1, GTF2H2, DYNLT2, ERMARD, SNX17, PROX1, MRPS23, MOB4, FRA10AC1, EIF2B4, CYB5R4, SOS1, RSPH3,
STAT3, SNX5, MGME1, GRM1, ZNF219, CCL20, BTN3A2, ATP5F1E, SEC23A, PHF3, DARS1, HAAO, PTPN4, COPS8, GCA, OSGEPL1, TRMT6, MCM8, ARID5B, RPS7, THUMPD1, PTPRS, LAMP1, GREB1, GMCL1,
ROMO1, NFS1, CSTF1, AURKA, PCNA, IL13RA1, KDM1A, DHDDS, ZNF84, BRMS1L, ENO1, CTNNBL1, PPM1H, POLE4, MRPL3, RRP1B, HSF2BP, CCDC107, SNRPC, FOXJ3, PIKFYVE, VTA1, SNF8, SIK2, NMBR,
MRPS5, FAM120B, NCOA3, FAM227B, DTWD1, DDX1, SLC39A3, CTNNB1, ANKAR, METTL5, WDR36, DNAH14, ATIC, TOP1, THUMPD2, PTDSS1, MTERF3, GTF2H3, EIF2B1, CPPED1, TCAIM, MIPOL1, TCFL5, SLC35F5, RFC1,
KPNB1, STAT1, CALM2, HSPE1-MOB4, HSPE1, HSPD1, CEP295, UGGT1, SVOP, NLRC4, TVP23B, TENT4B, CCNC, C18orf63, USP37, GATAD2A, CNOT9, CHRNB2, KIAA1958, EPB41L4B, CLEC16A, HSDL2-AS1, LATS1, HNRNPF, AGPS,
TTPAL, RMDN2, PIK3R3, NDUFAF5, ESF1, WDFY1, POLR2C, MARCHF7, MDM4, PPP1R3C, GDI2, BBS5, UBE2Q1, ZNF184, ZC3H6, LSM2, EAPP, CCDC183, ARL6IP1, AGT, PGBD5, TMEM230, SLC35A3, PLCB1, KIAA1586,
ZFP1, VRK2, METTL8, DCAF17, TMEM242, TDP2, PEX3, ADAT2, ACOT13, ZNF23, SSNA1, LUC7L, ANAPC2, VGF, USP14, STIL, PYGB, GOT2, CKLF-CMTM1, CKLF, SPATC1L, SLC25A21, HSD17B4, ZSCAN30, XYLB,
WDR45B, EPM2A, KDM3A, SF3A3, ZNF268, TMEM248, MRPL38, EIF2D, C6orf89, AARS2, ZNF322, CEP68, ASNSD1, ASDURF, AMT, PSMD12, PHOSPHO2, NDUFC2-KCTD14, NDUFC2, MRPL39, CFAP210, ODC1, NT5DC1, MMAA, HEXA,
GINS1, CZIB, MNAT1, ZNF451, ZCCHC8, OSBPL8, NAGK, FBXO22, XKR9, STEAP1, PRICKLE4, MTHFS, LACTB2, GORASP2, FRS3, DIABLO, ADGRG6, TSEN15, TENT4A, NFAT5, FANCL, DCAF10, COMMD1, WDR35, TOMM22,
TBL3, PPP4R3B, NOL11, CNTRL, C5, C3, HMGN4, AP3S2, PLD6, HADHB, HADHA, CYP8B1, ZNF274, HP, SRSF6, SNRPB2, RAD50, RABL2B, FASTKD4, LTV1, ZNF391, RIF1, MARCHF8, CIAO3, SMIM26,
POLK, DDX46, CERT1, IFT70A, CHRM4, BUD13, AGMAT, TIPARP, LDAH, ERLIN2, CUL7, COCH, PMS1, ORMDL1, FBXO4, CHD1L, RBKS, ZNG1B, BABAM2, SLX1B, SLX1A, RPL27, PIGU, HINT3, BPTF,
BOLA2B, BOLA2, XRN2, GNB2, EFTUD2, DNAAF19, SEH1L, SACK1D, CHGA, XTBD1, PRMT5, P4HA1, IPO4, ERCC5, TOP3B, TBCD, EXD1, CHP1, CALM1, RPL31, MRS2, ATRN, ABCD3, ZCCHC7, RAD54L2,
GPCPD1, FZD5, UQCC6, TP53I3, RPL37, MRPL17, ATG16L1, SEZ6, JMJD1C, CXADR, SUPT3H, RNF146, MRPS31, EIF3CL, EIF3C, CDC73, WASHC2A, PRPF6, ESCO1, CFL2, CDK5RAP1, AAR2, YTHDC1, USP40, NET1,
MTERF1, DRG2, CCDC83, TATDN3, PDE4A, NSL1, HDDC2, DCPS, IFT38, ARHGEF12, RNF149, NOXA1, CUL9, CAMLG, ANKRD36B, SNRPB, SECISBP2, SAR1B, RASAL2, PLS1, NOP14, GRK4, BOLA2-SMG1P6, AMMECR1L, TOMM34,
SLBP, SCAND1, RBM34, RAP2B, ORC2, NPPB, DHRS4L1, CPSF1, PCMTD2, FAM162A, EIF2B3, MIX23, CBX1, ACAD9, ZNF341, SF3B6, PHF1, FAM228B, FAAH, CRNKL1, CFAP61, PDE1C, CDS2, SLC22A9, PNPT1,
PDRG1, PCNX4, IRF9, CCAR2, TMEM169, SGF29, PECR, NFE2L2, MYH7B, GSS, DUS1L, USP42, SST, SP5, SLC35E2A, SLC12A5, MKRN2, GPHN, G2E3, FGFBP3, EVI5, DCP1B, VIRMA, TPX2, TBC1D13,
TACO1, HPS5, GTF2H1, ZBTB45, VARS2, SMARCAL1, NHEJ1, NBEAL2, GOSR2, ADAM17, ZNF248, NUP153, ERLIN1, ATP5MC2, XPO5, TRNP1, SMG1, POLH, NDUFA12, NAPB, MTIF2, LOC110384692, DDIT4, C4B_2, C4B,
C4A, TOMM5, STK4, SECISBP2L, PRKN, PDXDC1, PACRG, GSTA4, FUS, DDX42, CCDC47, ASCC3, VSNL1, TSEN54, TRIM44, MEMO1, DHRS4, CASKIN2, AP5S1, AIP, TSPAN10, TCF12, RPS15, OXSM, NPLOC4,
NGLY1, GZF1, GEMIN7, ABT1, PTPRN, CCT4, AKAP10, POR, NDUFS3, LOC100287896, LIPT2, KBTBD4, HUS1, FAM133B, ACTR5, VPS33A, TSN, TMEM186, THBS4, TEFM, PMM2, MTX3, IQCH, HPCAL1, AAGAB,
SPG11, PSMD3, LSM5, COX18, CENPS-CORT, CENPS, URGCP, UQCC1, UBE2D4, PFN4, PARP4, PANK2, LONP1, FAM185A, COPS7A, CATSPERD, ACTR3, ZNF843, TUBG2, NDUFAB1, MRPS35, HNRNPD, CRLS1, ZNG1E, ZNG1C,
ACYP2, RBL1, NARF, LTA4H, HM13, CPE, ZNF292, TRMO, SRSF11, SRPRB, RWDD3, LONP2, ATAD2B, ABCC11, SEC31A, SEC24A, RBM12, PARL, EXD2, DYM, CPNE1, ALDH3A2, PIGF, CRIPT, ZNF425,
ZNF398, STXBP6, RNF14, METTL21A, MED31, MAT2A, LRRC58, LOC112694756, HPR, EDEM2, DDX18, CPNE9, C17orf100, ZSWIM7, UGGT2, TTC19, NUDT4, ZNF487, UNC50, UCKL1, SRSF1, RUVBL1, MRPL58, IL18R1, ERCC4,
EEFSEC, COA5, ANAPC11, ALYREF, ZNF148, PSMD9, HPD, FBXO31, C15orf40, RPS3A, PKN2, MTMR2, L3HYPDH, JKAMP, THNSL1, RSL1D1, NDUFA10, MTG1, KIZ, EXOSC6, DHX8, BIRC6, RBM18, MRRF, KCTD18,
COX16, CDCA7, ABCF1, ZCCHC3, WDR74, PEDS1-UBE2V1, PEDS1, HNMT, VCF1, CERS6, MTNAP1, ANKRD31, SEC11A, NUP54, NCOA7, TSSK6, TMEM98, SPRYD7, SF3A2, SDHAF3, PLEKHJ1, PKIG, NDUFA13, DUSP28, C16orf46,
ANKMY1, SLC25A3, CSE1L, BPHL, VPS52, USP31, TMEM115, SRSF2, SRP68, RPS18, MFSD11, MAZ, MARS2, CLN5, C2orf42, RINT1, POLR2J, FUCA2, DCAF8, CENPBD1P, TGFBR3, SUMF2, PRKAB2, MKS1, KPNA5,
HERC3, FARSB, ERLEC1, EIF2S2, CWC25, ASB3, SAAL1, PPP1R11, NME6, MPHOSPH10, MCEE, GTPBP10, GOSR1, DYNC2LI1, MRTFB, MDP1, H4C15, H4C14, ANXA7, UTP11, ITPRID2, ILF3, ACSL3, ABCB6, SPNS1,
SLC30A5, SCAF11, RGPD8, RGPD6, RGPD5, RALGAPA1, RAB17, MRPS18C, KIFC1, JAML, ITGAV, HELQ, FOXQ1, CCDC150, ASCC1, ANAPC16, ZBTB9, UBOX5, TAMM41, POMK, MSL2, MRM3, GLOD4, GBE1, FASTKD5,
ACSL5, VCPKMT, SNX29, RBSN, MAP2K2, HEATR6, HAUS4, CMTR1, WDR43, SGTA, MRPS26, G6PC3, BIRC5, ATXN2L, ANKEF1, ZC3H7A, ULK4, TTC32, TRDMT1, SPOP, SEC14L4, NSUN5, FAT4, DLGAP4, WBP2,
TXNDC9, RPS20, PITRM1, KNOP1, KCTD5, EIF5B, EIF3D, EIF3B, CTR9, BCL2L2-PABPN1, BCL2L2, ATP5MC3, ARIH1, TRMU, TCIRG1, TANGO6, SPAG16, PRMT9, PPIL4, ITFG2, FBXO33, STAM2, SPATA2, SLC35A5, NMNAT1,
LZIC, FAM47E-STBD1, FAM47E, ATG3, ARFGEF2, ZNF212, WRNIP1, RPL5, INSIG2, FOXN2, EEF1AKMT2, SLC25A10, PDHB, MTHFD2L, GINS3, ERN1, CYP27A1, ZKSCAN8, UCHL5, SFT2D3, SERPINB1, RO60, PPP1CB, PABPN1, MMP24,
HIRIP3, GTF3C5, FANCD2, CYCS, CDK5RAP3, AKAP9, VAMP5, TMEM217, TBC1D22B, SLC25A51, PHF20, NXF1, MPHOSPH6, FBXW8, EXOC2, ANAPC1, RNASEH1, PON2, NUP107, HEATR3, FRG1, CBFA2T2, BNIP3L, ALMS1, ZNF226,
UTP3, TRAK2, TARS3, STRADB, SETD6, SCO1, OPA1, NRF1, MRPL19, GXYLT1, EIF3G, EBPL, ADPRM, TTI2, TSGA10, RNF227, PSMD6, MTHFD1L, LIMS1, DDX19A, COMMD2, C2orf15, BCAM, ARHGDIA, WASL,
UBFD1, SNRPE, NOB1, NFKBIA, KAAG1, EARS2, DCDC2, CNPPD1, WDR89, UBAP2L, SNRNP200, MUL1, GEMIN5, EIF2AK1, DPH1, LTAP1, ARID2, ZFYVE27, VPS36, RAE1, MAPK1IP1L, GFPT1, FASTKD1, ECH1, DSTN
